Gene set: PMC4150436 F2
Species: Homo sapiens
Database: Enrichr library PFOCR Pathways 2023
Study: PMC4150436
Set type: genes read from a pathway figure of a published paper
Resource: https://pfocr.wikipathways.org/

Genes (9):
CD47 CUL2 HGS MTOR PIK3R2 PTEN SPRED1 SUFU VEGFA
